Organism: Homo sapiens
Source: ChEA3 tissue library, heart
Content: genes co-expressed with the factor in samples of this tissue

Co-expressed genes (300):
CSRP3, CRYAB, HEYL, HSPA12B, NRN1, FABP3, RP5-1052I5.2, LHX6, ESAM, FXYD1, DIPK2B, PLA2G5, RNASE1, ARHGEF15, DPT, CYP2J2, GALNT18, SCHIP1, HSPB8, PGM5, C1QTNF2, C1orf115, SMOC2, GSN, SH2D3C,
CD74, HLA-DRA, UBE2D4, SLC43A3, MYL12A, NDUFB10, PMP22, DNAJB5, NDUFS5, TMEM273, TPPP3, GYPC, ARHGAP27, AQP1, NDUFA12, MARCHF2, RILPL1, DNAJA4, PLXDC1, DOK7, GTF3A, GIMAP6, NDUFB9, HLA-DPA1, HLA-DMA,
SLC25A4, GIMAP7, RASL12, LCP2, FAM110D, MYOZ2, AIF1, NMRK2, SEMA3G, GNG7, SYNDIG1, COX4I1, PRADC1, FBXW4, LYNX1, TCAP, COX5B, PACSIN3, SRL, LIMS2, C3orf18, SGCA, ANKRD1, RAMP3, GAB3,
TOMM40L, HLA-DPB1, CKM, TRIM69, NDUFC1, CHCHD10, MMRN2, WI2-1896O14.1, ROBO4, A4GALT, RIPK3, MOB3C, CASQ2, HHATL, NDUFB8, CD34, PCDH12, NHERF2, VEGFB, EEF1A2, ACTA1, CLEC3B, CYTH1, SPARCL1, ITGA7,
SGCG, IL3RA, RILP, KANK3, MSRB2, MSRA, S100A1, FUNDC2, EIF3K, PTGDS, ENTPD6, CDK18, RGCC, MT-ND3, TTYH2, CAV3, DMPK, FCER1G, CIDEB, MRPL24, RAMP1, TNNI3, BCL7B, DBNDD2, PKIG,
CPT1B, CKMT2, SERPINB6, SDHB, CBX7, PLPP7, ARMH3, CLTB, SCN1B, INPP1, NDUFA6, POLR3GL, PPP1R12C, GADD45G, DUSP22, STYXL2, CILP, TDRD10, ATP5PO, HSPB3, CLEC14A, GNGT2, COX6A2, GYG1, PPP2R3B,
NDUFA13, ACSS1, TMEM204, USHBP1, MRPL23, ATP5MC1, NDUFA8, ANKRD9, TRIM54, CTSH, CMPK2, ATPAF1, TNNC1, SRPK3, MPC1, TAFAZZIN, FES, CD52, ST3GAL4, RP11-326A19.5, TNFSF12, SOX18, NENF, BAG1, SBDS,
NDUFB7, GATB, PRKAG2, DLL4, RAB6B, MAFK, PTP4A3, MRPL33, SOX10, CFL2, PEBP4, HAX1, GAS7, RP11-644F5.10, MT-ATP6, LHFPL6, TMEM205, DLL1, UQCC2, RPS6KL1, SUCLG1, RPL3L, BCL2L2, CDC37L1, GIMAP5,
NDUFB11, CCDC107, HLA-DMB, SMTN, HSPB1, RASGRP2, MRPL41, ATP5ME, MUSTN1, TIMM21, CD300LG, MRPS18B, CMC4, SLC25A28, LTBP4, NTN1, COX14, NDUFB3, PHYH, USF2, TLE5, VWC2, ATP5PF, ADI1, CHPT1,
CD300LB, CYC1, MRAS, CPLX1, SLC25A11, PCOLCE2, SCN4B, CD300LF, MGLL, AC255361.1, CD4, NDUFS8, ADSS1, MT-CYB, ADAMTSL5, UQCRB, TRAK1, A2M, CD8A, ANKH, S1PR1, RAB4A, ATP5F1D, ECSIT, MTMR9LP,
GNA15, DYNLL2, FLOT1, DCXR, DUSP3, SIRT2, CASKIN2, GGTA1P, LDAF1, CD2, MRPL40, ACO2, LYRM1, MAF1, RGS6, ABLIM3, NOD2, TSPAN9, VSIG2, FASLG, NDUFS2, GOT1, CAV2, FAM47E-STBD1, TMEM109,
TMEM120A, VSNL1, MGST3, IDH3A, AVPR2, ERCC1, USE1, FAM50B, MRPL20, AGT, SLC12A7, SDHA, BCS1L, ACSS2, TLE2, UQCRFS1, NDUFA1, HSPB6, ITIH5, C6orf136, COQ6, ADRB1, C1orf21, HIP1R, HIGD1B

Transcription factor: MEOX1 (mesenchyme homeobox 1)
